Transcription factor: SNAI3 (snail family transcriptional repressor 3)
Species: Homo sapiens
Database: ChEA3 tissue library, hematopoietic
Content: genes co-expressed with the factor in samples of this tissue

Co-expressed genes (299):
DOK2, CORO1A, HMGB3P32, SASH3, LSP1, FBXW5, PTPRCAP, CLIC3, TRBJ1-4, SNX17, RNF166, CD247, PRF1, AOAH, HLA-E, TRBJ1-6, PLEKHF1, ARPC1B, TMEM102, TRGV5P, MMP23A, AL513122.2, PFN1, SIGLEC7, HLA-C,
ZAP70, POR, ITGB2, FGD3, APMAP, PVRIG, TYROBP, ADGRG5, AC013264.1, SH2D1B, TOLLIP, GSN, OAZ1, RGS14, TWF2, ZDHHC20P1, RP1-130H16.18, TMSB4X, TCIRG1, ARHGAP45, TSNARE1, IMPDH1, COPE, IFI30, STK25P1,
TBC1D10C, CFL1, SELPLG, SCGB1D5P, DPP7, MGAT1, KLC4, SH2D2A, CLPTM1, HCLS1, FGR, ADAM8, ITGAL, CDC37, CTD-3187F8.6, TMC6, HLA-A, FUT7, IL2RB, KIR2DL2, SWAP70, ARHGAP9, ABHD12, GLIPR1, MYO1F,
S1PR5, PTGDR, TSSC4, OSBPL5, ACP5, KIR3DL2, HLA-B, CXXC1, RNH1, RHOT2, ACADVL, MYO1G, CCND3, GZMM, DBNL, ADAT3, WDR25, SYTL3, ATP6AP1, CAP1, CCL3, RP4-742C19.12, S100A4, CST3, AMDHD2,
PREP, IL18RAP, CORO1B, PSTPIP1, LMAN2, GPR68, KCNAB2, CDHR1, SCYL1, SIGIRR, HEATR9, EFHD2, RGS19, RP11-485M7.1, ITM2B, CHTF8, ADGRE5, EGLN2, ADISSP, TAP1, TRBC1, PAXX, LASP1, WDR1, FCER1G,
KIR3DL1, RP11-432F4.2, FTH1P22, KIR2DL3, GNAI2, AC255093.2, CYBA, ANAPC2, CTSH, CD53, EIF4A1, RPS6KA1, TELO2, PLEKHO2, OS9, RNASET2, GMIP, PRELID1, ARHGAP30, MYL12A, RASAL3, CD1E, KIR2DL1, THEMIS2, PPP6R1,
CSK, APOBR, TMSB10, GPAA1, MAF1, KIR2DS1, CD7, LPCAT1, TMED9, INPPL1, LIMD2, DGCR2, ARF5, EHD1, TTC38, DOK7, ABI3, ACAP1, CXCR6, AC007559.1, GS1-259H13.13, PRUNE1, SGSM3, SPON2, TIGIT,
TMEM109, CYP27A1, TREM2, ACTG1, ABTB1, ABHD16B, SLC52A2, MPG, ACADS, PPP5C, DGKZ, NHERF1, STK10, PARP10, GPX1, SQSTM1, RAB40C, FCGR2B, LGALS3, PREB, FES, TRGV7, CTSF, GIMAP1-GIMAP5, APH1A,
RALY, CARD9, NAT1, NAPRT, PKN1, MSN, VSIR, ADORA2A, KIR2DS4, LMF2, SLC75A1, LCP1, SNAPC2, FERMT3, GPS1, CTSD, EIF3G, KIR2DS5, PGD, PFKL, GTF3A, MATK, XCL1, DASS-397D15.4, TSC22D4,
HMG20B, PCBP1, RIN3, SPATA2L, S100A11, SDF4, BAK1, PNPLA6, UNC13D, EIF4H, SLC38A10, AKT1, ESRRA, BTBD6P1, ABHD17A, FUCA1, SHISA5, PIK3IP1, TRADD, IKBKG, RP11-1221G12.2, ICAM3, SIRPA, SBNO2, SUN2,
ZNF668, ARAP1, ANXA6, RASSF7, DCAF15, FLII, TRDC, SLC22A10, ATP13A1, EMP3, HCST, GIMAP4, PRDX3P4, SH3BP5L, MYH9, NEURL4, UNC93B1, BORCS6, SEC61A1, CHMP1A, BID, CEBPA, LITAF, MAN2B1, SH3BP1,
USP20, ARHGEF1, USP19, MVD, TMEM120A, IL10RA, NDOR1, SLC6A6, TAPBPL, PTPN6, UNC119, ADPRH, HEXB, ZFP36, SPI1, TLN1, AL513122.1, DOC2GP, GRK6, VASP, TNFRSF18, RNPEPL1, CSNK1G2, IL2RG
